Organism: Mus musculus
Source: MSigDB 2026.2.Mm, Mammalian Phenotype Ontology

Members (7):
- Itgb6 (integrin beta 6)
- Runx3 (runt related transcription factor 3)
- Csf1 (colony stimulating factor 1 (macrophage))
- Tgfb1 (transforming growth factor, beta 1)
- Csf1r (colony stimulating factor 1 receptor)
- Cd207 (CD207 antigen)
- Il34 (interleukin 34)

Gene set: MP_ABSENT_LANGERHANS_CELL
absence of stellate dendritic cells of myeloid origin, that appear clear on light microscopy and has a dark-staining, indented nucleus and characteristic inclusions (Birbeck granules) in the cytoplasm; Langerhans cells are found principally in the stratum spinosum of the epidermis, but they also occur in other stratified epithelia and have been identified in the lung, lymph nodes, spleen, and thymus
Exact source: MP:0008118
